Organism: Homo sapiens
Source: Harmonizome dataset HMDB Metabolites of Enzymes
Set type: metabolite
Association: protein-metabolite associations by manual literature curation
Measurement: association by literature curation

Genes (77):
ABCB4, APOA5, ARFGAP1, ATP10A, ATP10B, ATP10D, ATP11A, ATP11B, ATP11C, ATP8A1, ATP8A2, ATP8B1, ATP8B2, ATP8B3, ATP8B4, ATP9A, BDH1, CEPT1, CHKA, CHPT1, CLC, LCAT, LPCAT1, LPCAT2, LPCAT3,
LRAT, LYPLA1, LYPLA2, MOGAT2, PCTP, PCYT1A, PCYT1B, PEBP1, PEBP4, PEMT, PITPNA, PITPNB, PITPNM1, PITPNM2, PITPNM3, PLA2G10, PLA2G12A, PLA2G12B, PLA2G15, PLA2G1B, PLA2G2A, PLA2G2C, PLA2G2D, PLA2G2E, PLA2G2F,
PLA2G3, PLA2G4A, PLA2G4B, PLA2G4C, PLA2G4D, PLA2G4E, PLA2G4F, PLA2G5, PLA2G6, PLB1, PLCD3, PLD1, PLD2, PLD3, PLD4, PLD6, PLSCR1, PLSCR2, PLSCR3, PLSCR4, PLSCR5, PLTP, PNPLA6, PTDSS1, SCGB1A1,
SGMS1, SGMS2

Set: PC(15:0/14:0)
Link: http://www.hmdb.ca/metabolites/HMDB07932
